Organism: Danio rerio
Source: Alliance of Genome Resources curated wild-type expression
Aspect: zebrafish anatomy
Further genes annotated only to more specific terms: 6639

Genes expressed here (2):
- bcas2 (BCAS2 pre-mRNA processing factor): (Segmentation:5-9 somites, RNA in situ) PMID:30482793
- nos1apa (nitric oxide synthase 1 (neuronal) adaptor protein a): (Pharyngula:Prim-5, RT-PCR) PMID:24857694

Structure: organism subdivision
Anatomical structure which is a primary subdivision of whole organism. The mereological sum of these is the whole organism.
Identifier: ZFA:0001308
Synonyms: body part
Parent terms: is a anatomical structure; part of whole organism
Child terms with annotated genes: ball (43); axis (332); extension (41); caudal peduncle (1); surface structure (2993); head (5325); trunk (2137); post-vent region (708); neuromere (527)
